Organism: Homo sapiens
Source: Enrichr library Tissue Protein Expression from ProteomicsDB
Set type: proteins with high abundance in a cell line or tissue by mass spectrometry
Resource: https://www.proteomicsdb.org/

Genes (301):
ACAD9, ACOT8, ACOT9, ACSL3, ACTR1A, ACVR1B, ACVR2A, ADAMTS8, ADAR, ADCK5, ADRM1, AGK, AGPAT3, ALDH16A1, ALG12, ANXA2P2, AP2A2, AP3D1, ARAF, ASS1, ATM, ATP1A1, ATP5PO, AUP1, BARX1,
BAZ1A, BCAR3, BMP2K, BMPR2, BRK1, BRME1, BZW2, C1QTNF12, CALML3, CASTOR3P, CBLIF, CBR3, CCT8, CD300LD-AS1, CD44, CDK3, CDR2, CEP164, CERS3, CERS5, CHCHD6, CHD6, CKAP4, CLCC1, CLDN1,
CMBL, COG3, COPG2, COPS3, CSNK1G3, DARS1, DCTN1, DCTPP1, DDX60, DHRS12, DNAJC30, DOP1B, DPY19L1, DSE, DTX3L, DYM, DYNC2H1, EBP, EBPL, EEF1B2, EEF1G, EFCAB5, EIF2AK1, EIF3A, EIF3E,
EPHB3, ERAP1, ERH, ESYT2, EXOC6, EYA2, FADS2, FAM163A, FAM234A, FAR1, FASN, FBXL18, FBXO15, FEM1B, FOCAD, GABRA5, GART, GHITM, GJD2, GLP1R, GRSF1, HIP1R, HLA-A, HNRNPK, HSD17B10,
IFNGR2, IGF1R, IGFBP3, IGHV4OR15-8, IKBKE, IKBKE-AS1, IL12RB1, IL33R, ILK, INS, INTS11, ISG15, ITM2B, KCMF1, KCNAB3, KCNN4, KDELR2, KIDINS220, KIF26A, KLHL6, KNTC1, KRT15, KRT35, KRT80, KRT81,
KTN1, L3MBTL1, LCE3D, LGALS1, LIMK1, LIMS1, LINC00299, LMAN1, LRBA, LRRC59, LSM14A, LTA4H, MACO1, MAP3K2, MAP4K2, MAP7, MAPK11, MARCKS, MED1, MED24, MICAL2, MMP14, MSMO1, MTAP, MTHFD1,
MTX2, MYH14, MYL5, MYOF, NAP1L1, NBEAL1, NBEAL2, NCBP1, NDNF, NDUFA5, NDUFA8, NDUFB1, NDUFB10, NDUFB11, NDUFB4, NDUFB7, NDUFB8, NDUFS1, NDUFS2, NDUFS3, NDUFS8, NF1, NLRC3, NSD2, NUMA1,
NUP85, OR2B2, OTOG, P4HA1, PAICS, PAQR7, PARP14, PCBP2, PCDHAC2, PCK2, PDHB, PELP1, PEX13, PIAS4, PIGL, PKD1, PKN1, PKP2, PLIN3, PLPP6, PLSCR1, PML, PPP1CA, PPP1R27, PPP1R9A,
PPP2R1A, PPP6R2, PRDX4, PSMD12, PSMD2, PTAR1, PTGES, PUM1, PUSL1, PXDN, QARS, R3HCC1, RAB7A, RAPGEF5, RDH10, RFC3, RGL2, RNF103, RNF213, RPAP1, RPL10, RPL17, RPL19, RPL22, RPL27A,
RPL34, RPL7A, RPL9, RPS25, RPS26, RPS3A, RPS6KA3, RRP12, RTTN, SACK1A, SACK1D, SCD5, SCFD1, SDC4, SEC23A, SEC24B, SERPINA10, SFXN3, SGPP1, SH3BP4, SIGMAR1, SIK3, SLC25A35, SLC25A4, SLC35A2,
SLC44A3, SLC66A3, SLFN5, SLK, SMC4, SPG7, SPMIP2, SQOR, SSBP1, STK16, STK4, SUCLA2, SUGP2, SUN2, SV2B, TACSTD2, TCP1, TESK1, TESK2, TGFBR1, THBS1, TKT, TLCD1, TMBIM6, TMEM161A,
TMEM232, TMEM245, TMPRSS11E, TNFAIP2, TPR, TTN, TUFM, UBE2L6, UBE3B, UBIAD1, UCN3, UGGT1, UQCR10, URB1, UTP20, VAPA, WFS1, YWHAH, ZAR1L, ZBTB25, ZER1, ZFYVE26, ZNF430, ZNF469, ZNF568,
ZW10

Gene list: BICR56
